Organism: Xenopus laevis
Source: Alliance of Genome Resources disease annotations
Evidence codes: IEA electronic annotation

Associated genes (2):
- sptssa.S (serine palmitoyltransferase small subunit A S homeolog): implicated via orthology, IEA based on SPTSSA (Hsa)
- sptssa.L (serine palmitoyltransferase small subunit A L homeolog): implicated via orthology, IEA based on SPTSSA (Hsa)

Disease: hereditary spastic paraplegia 90B
A hereditary spastic paraplegia characterized by motor impairment and progressive lower limb spasticity that has material basis in homozygous mutation in the SPTSSA gene on chromosome 14q13.1.
Identifier: DOID:0070460
Synonyms: spastic paraplegia 90B, autosomal recessive; SPG90B
Parent terms: is a autosomal dominant disease; is a autosomal recessive disease; is a hereditary spastic paraplegia
